# HB33 (AT1G75240) (part 4 of 5)

Organism: Arabidopsis thaliana
Source: AGRIS AtRegNet

DAP-seq targets, PMID 27203113, continued:
NOGC1, AT1G29080, WRKY27, AT2G14630, GlcNAc1pUT2, PDE329, HAI1, AT1G44542, AT3G32904, RHM1, GSL03, AT1G77200, AtCaN2, AT4G19220, AT5G28885, AT4G37520, LCBK1, AT5G18500, AT1G35630, AT5G64120, AT5G54620, GATA9, AT4G33985, AT3G27090, DAW1,
AT2G29452, AT5G26080, AT4G24025, AT5G56865, AT2G10030, AT1G11970, AT2G30695, AT1G68820, AT5G40545, UMAMIT4, UMAMIT30, WRKY72, SK2, AT4G23360, AT2G19160, AT1G26920, CSLG1, AT2G19530, NRPB4, AT4G03950, AT1G66890, AT1G78410, AT1G12000, MIR839, AT4G14730,
AT1G67530, AT1G35745, MYB33, WRKY69, AT1G09812, AT5G53090, GCP4, MKS1, NHX5, AT1G36395, RNR2B, AT1G65900, AT3G49350, AT3G54940, AT1G32250, COPT1, EC1.4, AT1G16500, AT5G27430, GSH1, AT1G51030, NRT2.4, AT1G58400, AT2G32130, AT1G03820,
OCT1, AT1G77880, AT3G27270, AT3G57890, CPR1, AT5G59000, AT3G13350, RANGAP2, AT5G54860, AT1G70020, UNE2, AT4G18282, AT1G47730, AT2G19400, UBC11, MEE47, AT1G30940, AT5G45095, DAD2, AT1G02470, TTL3, AT4G12360, LACS1, AT4G04170, AT3G51400,
AT1G25570, AT5G46080, CRCK3, EMB2279, CLE19, AT3G51410, AT3G49200, AT4G11430, AT4G09090, ZF1, AT2G16490, AT1G55450, AT1G22403, AT2G16385, AT1G79300, AT5G46580, SULTR1;1, GA2OX7, AT1G77250, UMAMIT31, ZFN2, AT3G15200, AT3G30751, FER4, CEL2,
AT4G15242, mtLPD1, AT5G12270, AT5G25615, AT4G31410, NST-K1, ARV2, ATHB13, AT5G45990, AT3G31401, TBL22, DHNAT2, SAG21, AT3G53402, AT1G54530, AT1G67780, BGAL14, KCS1, AAE13, AT5G15560, AT2G07460, AT4G10630, AT5G53451, AT4G05500, AT2G07100,
AT2G06760, SERK5, GILP, AT3G16880, AT2G41810, AT3G07940, AT5G27895, AT5G28415, AT1G64380, AT1G65220, AT5G37040, AT1G03040, CYP706A5, AT5G64880, AT4G08145, AT1G15540, AT4G33040, MIR845a, EXPA7, AT3G20557, AT3G17500, AT3G13270, AT1G18700, LCR63, PHT1;1,
WRKY12, AT5G31412, HEN1, AT3G60610, ABO3, AT3G49142, AT1G30640, AT2G40520, AT4G28440, AT2G43340, AT4G05494, AT2G45434, COBL7, AT5G26114, AZG1, AT2G26267, AT5G14130, MIOX1, AT5G04830, UGT88A1, AT2G06845, AT5G11970, ASN3, MYR2, AT1G26410,
cPT4, AT1G70100, AT4G14980, CLE44, AT1G55270, AT5G13660, SSI2, BGLU6, AT2G25730, AT1G12530, CYP72A14, AT5G03220, AT2G11110, AT1G67330, AT1G49210, AT4G13442, AT5G61610, AT5G02550, ATMS1, AT1G18290, AIF1, AT3G45720, AT3G24060, SWEET7, AT5G35066,
AT3G29620, PIPK10, SVP, SNC1, AT1G76370, AT2G05510, AT3G45710, AT5G35560, AKN2, AT3G06778, AT5G38310, AT5G25600, AT3G08990, AT5G08391, AT1G69580, WOX1, SAC51, AT1G50330, AT4G09930, AT5G56850, AT3G56360, AT5G52620, PDLP6, AAT1, RAB7A,
AT4G30010, AT1G62370, ETR2, TPP2, AT2G12780, ZIFL1, FAR7, AT3G49000, ENT6, AT1G36630, AT1G33607, GHS1, AT5G56975, AT5G53570, AT5G41630, AT4G07770, AT2G45590, PCNA2, AT2G01460, AT2G37195, AT3G24490, AT1G04425, AT5G52410, AT5G42785, RKD3,
AT3G58795, AT5G04020, LACS2, AT3G15900, AT1G34041, AT4G02320, AT3G11490, AT5G57000, PRSL1, CYP735A1, PROT2, AT1G67390, AT1G76580, AT1G41860, ATERDJ3B, BAT1, AT5G28140, ZFP2, AT3G43833, AT4G10030, AT2G16660, AT4G16650, AT3G49720, CHX24, AGK2,
TTL2, AT1G28160, SHY2, PPI2, ATSERAT3;1, AT2G10490, AT5G26692, AT3G31970, AT5G37940, AT2G06555, LBD11, CAND1, AT3G22104, AT1G35990, AT1G43770, AT4G10520, AT5G58660, AGP5, AT5G42140, AT5G50012, AT5G49600, AT1G01250, AT5G19090, AT3G22910, AT3G33145,
AT4G16870, AT4G02310, AT2G04495, AT1G37080, AT1G62520, AT1G36480, AT5G51790, AT4G06537, AT1G26450, AT3G09990, AT5G63680, AT3G59470, ROPGEF1, AT3G25750, PS1, AT4G04313, AT5G17725, AT3G30668, AT3G52460, AT3G50755, AT3G28350, AT3G62260, AT2G43140, AT1G47900, AT1G05540,
AT2G19250, AT1G33760, SCL1, AT3G44215, UMAMIT34, AT1G36927, COB, AT5G28497, NAC083, AT1G24000, CLC2, AT1G36320, GB2, AT1G23980, AT2G10650, AT3G04903, AT5G16375, AT1G61170, MSRB5, PSD, BST1, AT2G40820, SDG11, ANL2, MC8,
AT5G11930, AT2G11150, AT4G04660, MES1, MIR844, MGH3, AT5G57570, AT2G27375, AT1G14345, PSKR1, emb2076, AT1G57620, AT1G09510, AT4G17280, AT2G06303, AT1G62030, DRB2, HB1, CYCB1;3, AT2G05518, AT1G34440, AGP14, MIR158b, AT3G48745, ACS6,
AT1G18280, NDPK1, AT3G31903, BBX15, AT4G13710, AT3G26530, CYP71B30P, SCL14, UGT71C2, AT4G39830, AT3G07230, AT3G46600, THO2, GAPC2, SRO4, FAF4, AT3G16580, AT5G55110, AT1G15370, LBD33, AGD9, AT3G26511, SRS3, AT1G56640, PVA12,
ASHH1, AT3G15260, RAP2.6, AT4G29700, AT3G25470, AT1G10740, AT3G42728, AT1G61688, AT5G47020, TTL1, AT5G56260, AT2G16990, AT3G46420, AT5G66220, AT1G30280, AT4G02715, AT2G17477, AT1G40390, RWA4, SRFR1, ATBCAT-5, BZIP53, AT3G57420, sks4, AT4G22900,
AT1G50954, AT5G66780, TPPD, AT5G35640, AT3G26950, PUM3, AT3G48840, AT1G22540, HMA5, AT3G62070, AT4G12825, AT5G50130, AT3G24680, AT5G20750, LSU3, AT5G37125, MSI3, AT2G16680, AT3G49810, MIR169f, AT3G56275, AT1G44000, AT1G63230, AT1G14470, AT4G04090,
AZG2, AT5G37442, QQS, AT3G05725, AT3G13610, AT3G20015, AT5G49140, AT1G77790, PUX3, MPL1, AAE16, AT2G14810, AT5G15780, AT3G60897, AT2G04060, BR6OX2, AT1G02300, AT5G46190, AT2G28140, ATBETAFRUCT4, AT1G17430, AT3G29635, CYP709B1, AT3G43110, UGT71C4,
GSTU3, AT5G35180, AT5G39110, RPN10, SOT7, AT3G32040, HB22, AT1G76810, AT2G44860, CIPK12, GPT1, HVA22H, BPM2, AT1G43250, AT2G36650, WHY1, AT3G11060, AT1G23960, AT1G27580, AT1G36190, AT5G59930, AT2G19790, AT5G26622, AT5G25210, AT5G17500,
AT1G24148, MOS7, AT2G42450, AT5G37175, ESB1, AT3G10310, TUA3, AT4G18500, AT2G47560, FLA5, AT3G18230, AT5G60760, AT5G46220, AT3G54930, SR1, AT1G61850, AT2G14570, AT1G71110, AT5G12070, AT5G60580, AGP41, AT3G58240, NAC100, AT4G03090, AT1G11060,
AT4G20310, AT4G21366, MYB7, SK14, AT4G15690, AT3G59430, AT1G09932, AT1G48680, CYP708A2, AT1G51870, AT3G30560, AT1G29550, AT3G29260, AT5G03140, CYCB1;5, NHO1, AT5G67120, AT3G21480, MYB99, AT1G29090, VCL1, QKY, AT4G07452, AT1G49330, AT5G62720,
ADS1, AT2G06930, AT4G06744, MYB1, AT1G07160, RBE, AT5G05050, SIP4, PGM3, HAG1, AT3G30393, GRL, PRE1, BT5, AT1G24060, GSL1, SCR, AT3G62270, CYP735A2, PAR2, GNC, AT1G44940, AT3G54925, UGLYAH, HL,
AT1G53163, AT3G46470, CYP97A3, SLD5, AT4G08115, MAD1, AT1G54035, AT3G13010, AT3G59460, Kin3, AT3G44274, AT1G65940, PBP1, AT4G21895, AT4G32230, GUS2, WNK9, TRO, AT1G68860, AT1G57580, AT1G43667, AT3G60150, PTR1, AT3G21910, eEF-1Bb1,
SEH, AT5G16040, AT3G51090, HB25, GASA1, AT5G22840, LCR69, AT3G58000, AT1G54410, AT1G14330, AT3G33011, AT3G50808, RD21B, AT3G51930, ATB' BETA, bZIP58, GUT15, AT5G44260, AT1G50590, AT2G20280, FBL17, AT4G08790, ARA4, AT1G47278, AT2G27229,
AT3G08030, BGLU16, AT3G14920, AT2G35140, PAP19, AT5G61300, ABCC14, AT4G39720, AT1G55430, NF-YA3, AT2G25270, ALB3, SCRL6, AT4G37553, AT3G53010, PDH-E1 BETA, LBD14, AT3G13857, AT3G51150, SCPL34, GAE1, AT5G03930, HSFB4, AT3G62050, AT5G27944,
AT5G20770, AT1G71695, AT2G37435, RALFL27, CW14, AT1G11990, AT1G59740, AT1G31835, AT1G73430, JAZ10, AT4G10230, GLYI4, RAD23B, AT5G43035, AT3G46240, AT1G31110, AT4G15000, AT3G30510, AT2G46375, HSD2, CERK1, CBL2, UXS6, AT2G37290, AT5G28996,
AT5G40680, AT1G43180, APG7, BAP2, MYB54, HB17, NEK1, AT1G15490, SCRL12, AT3G32917, AT5G59230, AT5G53600, AT1G11185, AT1G44510, AT4G06572, AT2G38380, AT1G12250, AT2G34150, AT5G54660, AT4G22050, SHT, AT5G32975, AT1G36305, AT1G54200, GS2,
REV, AT3G19010, AT1G71980, SEP4, AT2G05845, CIP7, SUR1, AT4G31340, AT4G08596, AT1G35186, UNE1, CGLD27, F3H, RTNLB13, AT4G22760, AT1G43720, GAUT1, KMS1, AT2G14730, AT1G19450, MYB49, AT5G18470, AT5G14410, AT5G10400, AT5G51740,
AT3G29205, MEE27, AT1G44790, SPL, AT5G45200, AT4G36770, HRB1, ROPGEF2, AT2G16980, AT4G14060, AT5G65820, AT5G28060, AT5G49301, IQD13, AT1G19380, AT2G28040, AT3G01325, BXL2, AT2G32275, LHT7, AT1G56520, XIB, AT5G32825, AT5G38285, FBP,
ABCG7, AT4G37880, ALA1, GER3, AT1G75510, AT2G38920, AT2G36026, AT1G35820, AT3G48070, YUC4, AT5G46130, AT3G61410, AT3G16680, LPLAT2, AT3G17550, AT4G06609, APL2, AT5G28515, AT2G17590, ACA8, AT5G46990, NRAMP1, AT2G23440, AT1G49370, KOM,
AT2G24020, AT1G66790, PAL2, AT5G38440, AT4G12650, AT2G07750, ACR7, AT4G12520, AT4G08050, AT1G28591, AT2G02103, AT4G31805, AT3G22970, AT1G68330, AT2G16140, AT5G38370, AT1G56090, MYB47, AT1G51000, RKD1, AT1G64355, AT1G12100, AT1G05910, AT3G23200, AT3G22142,
AT3G13260, HSD5, AT1G80230, RHA2B, RR5, AT4G04300, AT5G55550, PLAT3, AT3G26539, AT1G10180, AT2G24545, UK/UPRT1, AT5G15740, AT1G24010, AT3G25182, AT2G01820, APD1, CAP1, AT3G44640, AT1G10040, AT3G43352, CLE6, AT5G31838, EDA40, AT3G07950,
AT1G62770, CYP71A25, GDI2, AT5G16590, AT3G20800, NLP1, AT3G42910, AT2G16340, AT5G28824, ESP4, AT2G03960, AT2G14700, AT4G15450, TTG2, AT2G25120, EXPA16, GAE6, AT3G22800, RABA2D, AT3G04840, CYSD2, AT2G25420, AT1G78520, CID6, AT5G51590,
AT1G61890, PGR7, AT5G59540, FACE2, AT1G50050, AT1G32120, AT5G53140, AT5G44060, AT1G74820, SYNC1, AP2, AT4G22545, CYP87A2, AT2G36470, RLP44, AT1G09650, AT1G27385, AT5G37150, AT2G46620, AT5G50805, AT2G25510, AT4G08420, AT1G58050, AT5G62780, AT5G24890,
AT3G08620, AT5G57010, MIR165a, CIPK5, AT2G44780, CDL1, AT2G28410, AT5G14790, TRP1, GLR2.4, AT5G65609, AT3G23633, AT1G62225, AT5G11412, EXPB2, TRM28, AT1G76110, AT5G07571, AT1G06500, AT5G03450, CYP714A2, AT4G01890, AT2G22280, AXS1, GP ALPHA 1,
AT3G05320, AT4G05490, AT2G25210, AT4G29600, AT5G39960, EBS, AT1G44286, AT5G66940, AT2G25550, AT5G19970, RABA5b, AT5G48110, APK2B, AT4G10060, AT1G61330, AT2G44578, AT4G07744, JOSL, AT3G52860, AT5G61680, GSO1, AT5G05025, AT2G13705, AT3G04410, WRKY11,
AT4G07915, AT1G24620, PDIL2-3, MYB116, AT3G60080, AT5G37474, AT4G35540, AT4G13780, FIP37, AT1G47770, NAS4, AT2G24696, AT2G05786, scpl4, AT1G41930, LOX3, AT3G07460, LBD38, AT2G11600, AT5G59330, AT5G59990, AT3G58877, AT5G53635, AT2G41730, NADP-ME2,
AT2G46995, AT3G63240, AT5G53770, AT1G06990, AT3G43870, AT1G03280, MAP70-3, AT4G08380, AT2G28690, MHX, TPPB, AT5G41620, ARI16, AFP2, AT3G28250, AT3G42886, PRX52, DCI1, AT5G35690, CPK23, AT3G50350, SUC5, RK1, AT5G50290, HGL1,
SBT4.13, AT2G05690, CYP81F2, DGK3, BT2, ALPHA-SNAP1, AT4G00200, AT1G60060, AT2G04190, AT5G66650, ANT, AT4G09770, MIR156a, AT4G07812, AT2G01540, AT4G13245, CID3, AT3G44390, GASA2, CSI1, AT4G09690, AT3G30715, AT1G53420, AT4G09860, MYB60,
SWEET10, TKPR2, AT1G23200, AT3G22955, AT5G38960, AGO1, AT3G03550, AT3G18260, EXO70E1, AT4G35910, AT1G47880, AT4G06571, AT4G33180, AT2G02720, RHA3B, AT2G15060, GA3OX2, AT1G50020, AT1G24130, AT4G38030, AT1G78350, U3B, AT5G49320, AT1G68568, AT5G46950,
AT1G75890, AT1G55365, AT1G33743, AT2G29360, DOGT1, AGL83, AT5G02460, AT5G49610, YSL7, AT2G04250, ATXR5, AT1G49900, AT4G25780, AT3G25495, AT5G28463, AT2G34655, FH6, AT5G42930, AT5G67350, AT1G12423, AT1G52070, AT2G01330, AT4G18660, CYP79C1, AT3G49560,
AT3G52870, AT4G32110, AT3G05470, RTFL5, AT3G10590, AT3G49050, AT1G61830, eIF6B, AMT1;2, AT4G23885, AT5G24880, AT2G05090, CKL6, ACR1, AT5G50011, AT4G05581, AT2G42030, AT2G27870, AT1G15470, AT4G05470, LAC5, RALFL9, AT2G17740, AT2G21440, PFA-DSP2,
AT5G17570, AT5G16300, AT5G49665, AT4G22730, AT3G46280, AT2G30660, SWEET13, AT5G14050, AT1G44382, UMAMIT24, AT5G20550, AT3G43722, PEP7, AT4G22290, AT2G02430, ZFP5, AT4G34600, AT5G65685, AT5G64480, AT2G25320, BBX12, AT1G50290, AT2G31790, AT1G52565, AT4G25320,
GAUT12, WOX2, AT3G05770, AT4G12830, AT1G55175, CRK, GGT2, AT1G06170, AT3G20900, AT5G45960, AT5G38490, AT3G42791, AT5G11420, XPO1A, MGP2, AT2G28315, AT1G29660, TBL10, PEL1, PCR1, AT5G55720, AT4G13200, AT5G28526, NIC3, AT5G51670,
AT2G02670, GONST3, AT5G04730, ENODL12, DREB26, AT3G61270, AT5G59662, AT4G04953, SFP1, TT1, AT5G60800, AT2G04600, AT3G15330, SAD2, AT3G52440, AT3G62422, CRCK2, AT5G50090, AT1G54775, AT3G05410, ATHXK4, RTFL12, AT5G41670, AT2G05812, AT3G02220,
AT1G67328, AT4G07675, AT5G35805, AT5G56020, RLM3, AT5G17233, EME1B, HA8, AT5G42350, CAX3, AT3G27180, AT3G59580, LCR50, YUC7, POK1, AT1G37038, AT5G04920, AT4G24070, NF-YB11, AT1G61100, AT5G55960, AT5G35780, AT5G10560, AT2G22510, SAMC1,
UMAMIT11, VFB1, TRM26, HAT9, CBP60G, AT1G55840, LBD10, F8H, AT4G01985, AT5G33315, KAC2, AT4G00872, NCED9, AT2G03821, AT2G37000, AT2G37650, AT2G33175, AT1G04490, AT3G47980, AT4G07380, ICE1, AT3G25720, AT3G43880, AT3G17350, TRM24,
AT1G56233, AT1G64360, FDM3, AT5G28491, AT5G13310, PFN2, AT1G57565, UBC9, MYB74, AT3G29771, AT5G51250, AT3G54400, AT1G38185, AT1G75710, DEAR2, PTF1, AT3G03852, Erv1, AT1G73600, AT1G07200, AT3G30370, IBR3, AT1G60760, AT1G10650, AT3G27809,
ASL5, AT5G65305, AT5G54145, IAMT1, TBL45, AT5G26749, AT3G28295, FUS9, PAP1, AT5G40605, AT4G01590, AT4G07803, AT4G01330, GAE3, AT2G17556, DEG6, AT4G00920, bZIP, AT1G02650, SQE6, AT4G10820, AT2G04790, CYCA3;3, MYB77, GPAT4,
AT3G50850, AT3G04050, AT2G23067, AT5G10730, AT5G32619, AT5G02590, AT3G25060, AT1G68070, AT4G26180, AT2G17500, AT4G10390, AT5G01870, AT4G22250, AT3G62790, AT1G42150, AT1G69523, EIF2 ALPHA, AT3G44770, SPX4, CIPK3, AT1G46192, VGD1, AT5G55780, AT2G21655, AT3G42186,
LAC12, SMT2, GH9C2, AT5G03890, TBL38, AT1G16950, SPP1, AT3G29300, RALFL16, HDG2, TOM20-3, AT3G21970, PAL1, AT4G04985, AT4G11730, YUC5, LEA18, AT5G19950, AT1G71910, PSK4, AT3G62650, AT1G72510, AT5G47070, AT5G04030, AT4G06612,
AT5G54062, AT3G56230, RR24, CYP71B29, MIR403, AT2G30120, LBD39, AT3G01490, AT3G50730, AT4G24130, AT2G13890, AL1, AT5G33285, AT5G53205, RBL1, TLL1, AT2G41890, AT3G62860, AT4G24780, XIP1, GAS41, AT5G54350, AGL44, ML5, AT1G05790,
AT4G00390, AT2G15260, RLP2, DNF, AT2G27980, AT4G11000, DBP1, AT5G28050, AT1G40123, AT2G20597, AT5G06670, AT2G11440, NRT1:2, AT5G38396, AT1G61200, AT1G21930, CKX5, AT4G33080, AT2G36325, AT5G61530, OPT2, AT1G36330, AT5G11580, FMA, AT3G23620,
AT2G21390, AT2G47540, APRR2, LARP1a, AT5G12323, AT2G24730, DEL3, CIPK19, AT4G31630, AT3G55230, ABO5, AT1G73470, MIR394a, AT2G43500, AT4G19925, AT4G24630, CWINV2, p24delta5, NAC080, CLE10, PMZ, AT4G24340, TPS02, AT4G19750, AT1G33120,
AT4G11770, AT4G06652, AT3G30570, AT3G47100, GH9B18, AT5G55580, AT5G01710, AT4G17480, AT1G55030, ABCC13, AT5G54520, ATL63, AT5G06560, AT1G49060, AT1G23880, AHL22, AT1G58010, AT1G13635, AT3G57460, UBC10, UBQ12, AT1G13680, AT3G42250, AT2G16050, RTFL15,
AT5G45660, AT4G16550, AT1G12340, NAC015, CYP86A2, AT3G62630, AT1G11220, AT1G26799, AT3G06600, AT2G13160, GCS1, AUF1, AT5G45180, NF-YC6, AT4G10695, AT3G05170, LYK4, AT4G06598, SNOR111, MIR166a, AT1G42515, AT4G23370, SCPL32, AT2G36930, HB-2,
SDR2, AT3G21680, AT5G67630, AT5G57770, ACC2, AT3G17480, AT2G04300, GAI, AT4G29090, AT5G35775, J20, SAL2, AT4G08895, AT1G67200, PHB2, SGP1, AT3G55430, AT3G44840, AT2G24620, PSKR2, AT1G18850, AT4G10860, TO2, MIR160c, AT4G26130,
AT1G12320, AT2G19220, KTI1, AT5G31804, AT1G19560, NAC014, PI4K GAMMA 7, AT3G05640, AT1G07920, AT2G26620, AT4G24652, AT5G23400, DIM1A, AT5G13500, NAC073, MIR406, AT1G21475, AT4G35870, AT3G57880, AT2G28510, AT5G47530, OFP9, AT2G13090, AT2G11180, AT5G52930,
FRO1, NAC025, AAP3, AT1G49360, AT5G07400, AT3G01185, AT5G26286, YSL3, AT2G01920, bZIP6, MYB115, AT1G52460, AT5G10750, GIK, MIR166f, AT5G04690, ARL2, AT5G10980, AT1G21660, AT4G04957, AT1G25230, TIFY10B, AT2G43440, LAC17, INVH,
UBP4, TBL23, MSL6, LAG13, AGL28, AT5G48570, AT4G22800, AT1G30945, RABG1, AT5G15570, AT1G04660, JAR1, AT3G45310, MYB109, CSLB02, AT2G41342, HOS3-1, AT3G45900, AT2G13840, NIT4, CAD1, AT3G09020, AT2G15930, EMB1030, AT5G25950,
SYP112, AT1G07550, AT1G30282, NRT1.8, MAP70-2, AT3G53400, AT5G66800, AT4G19180, AT2G30460, AT5G38975, AT3G32391, AT5G48630, BLH8, AT2G16730, AT4G32100, AT2G04860, APC4, AT4G16195, AT2G32910, ATSK12, AT5G20370, AGL102, BSK3, PTAC6, PAD3,
ARF13, AT5G62370, AT1G21010, XPB1, AT5MAT, AGL96, AT1G50580, AGP2, AT2G22795, AT3G60200, SULTR3;5, AT5G01380, AT5G24830, AT5G14230, AT5G52080, AT5G64100, UCC2, AT2G44500, MIR167c, FUS3, ERF71, AT1G56230, AT1G17010, CAX7, AT4G10845,
YSL8, AT5G45950, AT4G28890, AT4G08345, TRM34, ARCK1, VLN4, MKP2, ROC3, AT3G28200, AT1G02305, AT5G37240, AT1G05650, EXO70D1, AT4G09644, AT2G05310, AT3G30122, AT4G13730, Tudor1, TOE3, AT2G28870, PUB26, NDT1, AT2G02830, AT5G54130,
OPT6, ALPHA DOX2, RAP2.4, AT1G77330, AT3G51940, AT4G18975, AT1G47530, AT1G76350, AT4G08910, AT5G21950, NGA2, AT1G63535, FUR1, IRX14, PDIL1-4, AT1G28135, AT2G17295, AT5G52160, AT3G32205, AT2G46420, AT5G66985, AT1G33450, AT1G12540, AT2G36040, AT1G49980,
CYTC-2, AT3G19055, AT4G05592, AT5G63225, GAD3, AT4G00940, AT4G35080, AT3G42628, PIRL6, WAK1, AT2G35200, AT3G23320, AT3G10290, MIR834, AT1G10440, NIP4;2, AT2G01640, SLP3, AT4G36925, RPN1A, AT5G35607, AT5G28850, AT3G27200, AT3G11385, AT1G02070,
AT1G36450, AT5G06180, AT5G02990, ASL15, AT1G32049, EXO70D2, AT2G45220, AT3G52470, iqd15, AT3G22920, AT1G49730, AT1G71810, AT1G78420, AT1G77650, ALMT9, AT2G07630, FUG1, AT4G36790, PAP20, AT3G18362, MYB98, AT5G38940, AT3G59680, AT3G32029, AT3G23040,
AT1G10020, AT2G25770, AT2G32020, AT1G26620, XBAT31, AT1G52140, AT5G07650, AT2G05580, emb2170, AT3G52830, TOR, AT2G17064, SBE2.1, AT2G05700, AT1G05520, AT3G28940, ARV1, AT5G58830, AT5G44565, CCP2, HIT3, AT3G23850, AT5G53490, RUB1, AT3G55390,
AT1G33090, JRG21, ZFHD1, AT3G50210, AT1G20230, AT3G07195, AT2G07110, CYCP4;1, AT2G38870, AT4G18692, AT5G40570, AT1G17940, AT5G25360, AT3G61198, AT1G52950, AT1G33612, AT3G27210, AT5G59250, AT2G25520, AT4G01925, AT1G61150, AT5G67020, AT1G44191, AT2G11115, PPX2,
CSLA02, AT3G33528, RL6, BGLU25, AT5G07360, HB26, AT4G15860, AT4G25433, AT5G11700, ROPGEF8, IPT7, AT1G47765, GASA5, MYB110, ACL5, AT3G21450, LARP1b, AT1G64235, HVA22F, AT4G20920, AT1G03100, AT5G53830, AT1G43020, SGR2, AT5G24879,
AT2G02640, AT3G43840, CBL9, AT3G27883, CGA1, AT1G58040, MYB40, AT2G14846, AT2G18150, CYP78A8, ADK1, AT1G21738, ACO1, AT1G53400, VIM1, TPS8, AT2G15170, AT3G13225, B70, AT5G57120, AT5G40630, AT1G47610, UGT85A1, AT2G36320, AT3G30183,
AT5G15240, AT3G50940, AT2G24080, OFP6, AT1G23300, AT4G38860, XTH11, AT5G42895, ATPMEPCRC, FLS3, AT4G37020, AT1G53285, AT2G40440, PIP5K1, GC5, AT3G23175, NBR1, AT1G69550, AT1G05430, KUOX1, AT5G24070, AT4G10865, NAC2, AT4G03916, AT4G18395,
AT3G49460, AT5G43175, AT5G27530, MIR405a, AT1G23340, AT1G34220, AT2G47280, AT4G26980, AT3G22180, AT5G15140, AT3G15960, AT1G78200, IQD22, RTFL6, PAL4, AT5G15820, AT1G35790, DGL1, AT1G35900, KUP11, SDG20, CYP707A4, AT4G23205, AT2G29780, PPa5,
AT4G11670, AK-HSDH II, ACA11, TBL41, AT3G50030, SYTC, AT3G26880, AGG3, AT4G26630, AT5G02240, AT5G51080, SR34a, AT1G56460, AT1G01453, AT5G33390, AT1G45150, PP5.2, ACL, AT4G04155, AT4G08330, BNQ2, AT3G06310, AT3G23760, AGO10, AT5G27330,
AT4G21060, NPY5, PLL1, AXS2, AT4G03566, AT3G04040, AT3G49765, AT1G73920, MIR2111b, AT3G05165, AT1G70380, AGL89, AT3G30170, SKS6, AT5G54630, AT1G50732, MLP168, AT5G65340, AT1G36100, AT4G26483, AT5G47510, AT5G64501, AT1G06440, CYC3B, NAC023,
MT1A, AT5G40410, SQN, AT5G01860, CSDP1, EMS1, AT1G56423, AT1G35035, AT2G03935, AT1G68960, AT3G62499, OSB1, AT1G78210, CLE40, AT3G18050, AT1G76240, AT3G62570, AT5G37690, PRF5, SULTR3;1, AT5G13260, maMYB, AT5G11020, AT2G45340, AT5G61570,
AT3G50250, AT3G48460, AT3G29615, AT4G13455, AT1G07300, AT3G59930, AT2G31370, AT4G18520, AT2G12475, AT1G65270, AT1G28620, LAC3, SCRL9, AT3G15240, DEK1, AT5G37360, AT4G13030, AT1G36940, AT5G19420, AT4G19720, GH3.3, GPAT8, SUP, AT4G20000, AHL1,
AT4G39520, KNAT3, AT1G35890, MIR426, AT4G10925, MDP40, MES8, HK1, AT3G44380, AT3G32966, WRKY23, AT1G19620, AT2G28330, AT3G32036, AT1G02475, AT5G41774, HPL1, AGL46, ATATH8, AGL31, SNL4, GA2OX8, AT3G50610, AT5G26350, AT3G53075,
KDR, AT2G26120, CYCD3;2, AT5G56040, FRO7, AT3G56060, AT5G07152, AT2G14980, scpl25, AT2G34835, AT4G24015, AT4G12710, AT2G10605, AT2G18323, AT3G47680, AT2G36560, BUD2, AT1G65485, AT1G22110, AT1G55045, FKBP15-1, TK1b, AT1G41770, AT2G21300, AT1G28400,
EXT3, AT5G18310, AT5G35730, NAC001, AT3G56610, AT1G12030, AT4G06750, MIA40, AT2G06904, ZIP2, WSD1, UMAMIT10, AT4G01328, SK1, AT2G27430, KAN3, DES1, AT1G59970, LHW, AT3G10060, AT5G65207, AT4G33905, AT1G66180, Phox1, ENODL19,
AT5G28560, EDA2, PLAT1, MIR393b, AT2G24400, AT1G61260, AT4G14300, AT5G03990, AT4G18905, AT5G14500, AT4G32820, CuAO1, IRE1A, PSBY, AT2G42100, AT5G62998, IQD11, PAA1, MYB37, MYB31, AT1G69590, AT-HSFB2B, NGA1, AT4G39060, ZIP10,
AT4G12065, AT1G37040, AT5G27510, AT4G08550, AT5G46030, AT3G57010, AT1G70581, TCP12, AT5G51510, GASA6, AT1G57550, AT1G59790, RER1B, ZIP8, OFP12, PIF3, AT3G07670, AT1G75670, AT3G28220, AT5G66910, AT2G12650, AT3G31440, AT1G12130, AT2G22905, AT5G28469,
MKK2, RLP38, AT1G31050, PTB1, AT5G24240, VMA10, AT5G46040, MDO1, AT1G36890, AT2G33850, AT5G35860, UMAMIT41, ABCG2, MYB27, HR2, ACT4, AT1G13195, VIM4, AT1G60010, AT3G30145, AT3G42545, NEK6, AT3G30845, GOS12, AT1G80320,
AT1G51172, AT1G45163, IPP1, AT5G60700, AT3G60670, AT3G06750, CER4, AT4G10870, AT1G25320, AT5G25240, AT3G22136, LBD21, AT5G03370, AT1G50603, Hop2, AT2G22930, AT4G22190, AT5G46160, AT1G44835, AT2G42470, AT3G53670, AT5G33280, AT5G07160, AT4G08263, AT1G35420,
TPLATE, TPX1, EXO70H5, PAS1, KCS12, YLMG1-1, AT2G04115, FLA15, AT3G45940, AT3G28240, ROPGEF7, AT1G44094, NFD2, AT1G44770, PEX6, AT1G52100, AT4G13440, AT5G41265, AT1G37000, AT5G28288, AT3G25795, SEN2, AT5G60310, AT1G72430, AT2G36815,
AT3G05610, RTFL19, AtHB23, AT1G44160, AT2G39975, PIRL4, AT4G34170, PDLP3, PLAT2, AT3G06660, AT3G42711, FBA8, AT3G42560, AT5G44250, AT3G58020, AT5G56390, AT2G16575, AT1G26771, LTPG2, AT4G20250, AT2G36500, AT1G47910, AT2G07510, OLI2, AT3G60260,
AT3G01730, CSK, AT2G01560, AT3G42820, AT1G72180, AT4G22320, KCO3, AT5G56610, AT4G18596, AT1G73210, MBD7, AT2G06430, CPK16, AT3G14830, PAP9, AT3G09160, AT4G28330, UGT78D1, CMT3, ABCG4, AT1G76940, UGE5, AT2G07880, AT1G59722, PTR3,
ROT3, AT1G60970, AT4G12135, AT1G17410, PK1B, AT2G27520, AT5G53710, AT1G12390, AT1G24480, AT1G33380, AT2G27228, PFA-DSP1, BGLU43, MSL9, AT5G07315, VAG2, AT5G28200, AT5G48310, SUVR4, CYB-1, DEG2, AT3G57800, AT5G61240, PFD5, AT1G31920,
AT3G45790, RHD4, AT1G44740, AT3G03440, AT3G43980, AT1G22550, CHIL, CYP71B11, AT1G29670, AT4G06658, SCAMP3, ROC7, AT1G42705, AT1G12720, AT1G45207, AT1G61270, LYM2, HAT3, CPL5, SAG29, AT5G44900, MYB76, CAT6, SWEET17, AT1G09820,
AT2G17160, AT1G17350, AT5G45910, AT5G28250, AT1G51810, BSL3, AT1G09665, AT1G47540, AT4G09565, SWEET4, TPPJ, AT5G02070, LBD31, AT5G46560, AT3G48420, GLR5, OXP1, AT1G52470, NG1, AT5G55560, AT4G05632, AT2G14910, AT2G17000, NAC004, AT2G16586,
AT5G40540, AT5G51900, AT1G36060, TRM11, AT1G33200, AT4G08094, BLH3, PHT1;5, AOX1A, AT3G52800, KCR2, WRKY65, AT2G34315, AT5G28960, AT4G02340, AT5G43710, AT1G01240, CRK36, ABCI18, AGL49, AT1G18610, AT5G28930, UCNL, AT2G35605, AT1G33840,
AT2G42270, PIN1AT, AT1G74470, LCR32, RD28, RPA1A, AT1G33810, LUP5, LPR1, AT3G26775, BUB3.2, PAF1, AT2G20463, LCD, DRNL, ADH1, AT2G37035, AT4G33810, AT1G36070, SNRK2.7, AT2G17830, AT4G16162, AT4G25585, AT3G61240, AT4G04150,
AT1G12120, AT5G38020, AT1G71360, IAA9, AT1G04430, AT2G47880, AT3G11590, AT2G11660, AT5G44568, SMZ, AT1G31840, AFB5, AT5G28495, AT2G25280, AT2G25070, AT5G35260, AT4G19770, AT1G71070, AT2G13706, AT5G50860, AT5G42530, AT3G48240, AT2G24230, AT2G43860, AT4G12140,
AT3G10530, AT3G44470, MYB90, AT1G67785, CYP89A2, AT2G15610, AT3G47410, AGL53, AT4G00610, AT2G10530, AT2G15025, AT5G42223, AT5G41770, AT1G08735, AT5G07330, ESK1, RAP2.10, GSTT1, ACA.l, AT4G39345, AT4G08690, AT2G11140, AT5G43190, AT3G42174, AT1G27110,
AT2G03330, AT3G25580, AT1G43940, AT2G41870, AT3G22410, AT3G51580, AT5G20430, AT3G59870, AT4G22400, AT1G76670, NSP3, LEA3, AT4G06632, AT1G80470, AT5G01365, SCO3, MIR823, AT4G08956, AT2G26790, AT2G06880, MYB64, CYCA1;1, SOS2, AT1G78230, AT4G35731,
MUR4, AT2G01800, AT2G18938, AT5G03820, ASL9, ABCG20, AT5G07030, AT1G76630, AT1G49310, AT4G09880, BSMT1, AT1G43680, XTH33, MIRO3, AT5G11070, AT2G47890, AT2G38390, AT3G45730, AT3G31430, AT5G07675, AT2G39805, AT5G55050, AT3G19550, LTP, AT5G54540,
CYP71B19, MYB95, AT5G34854, CESA4, ERD14, AT1G65490, PTM, AT5G18940, AT2G15590, AT5G62240, ATE1, AT4G12410, SDG4, UNE4, RTL1, AT4G29780, AT5G28712, AT3G17110, AT1G74840, AT1G03070, RPS9, LURP1, AT1G75163, ICK3, AT4G21720
